# isoleucine transmembrane transport

Organism: Nakaseomyces glabratus CBS 138
Source: Gene Ontology annotations
Aspect: biological process
Evidence codes: IEA electronic annotation

The directed movement of isoleucine across a membrane by means of some agent such as a transporter or a pore.

Genes annotated directly (1):
- CAGL0J01375g: acts upstream of or within, IEA

Identifier: GO:1903714
Parent terms: is a amino acid transmembrane transport; is a isoleucine transport; is a carboxylic acid transmembrane transport
